Coronavirus disease - COVID-19 (part 1 of 2)
Homo sapiens, miEAA, KEGG mature

microRNAs (1778):
hsa-let-7a-2-3p, hsa-let-7a-3p, hsa-let-7a-5p, hsa-let-7b-3p, hsa-let-7b-5p, hsa-let-7c-3p, hsa-let-7c-5p, hsa-let-7d-5p, hsa-let-7e-5p, hsa-let-7f-1-3p, hsa-let-7f-2-3p, hsa-let-7f-5p, hsa-let-7g-3p, hsa-let-7g-5p, hsa-let-7i-5p, hsa-miR-1-3p, hsa-miR-1-5p, hsa-miR-100-3p, hsa-miR-100-5p, hsa-miR-101-3p, hsa-miR-101-5p, hsa-miR-103a-2-5p, hsa-miR-103a-3p, hsa-miR-103b, hsa-miR-105-5p,
hsa-miR-106a-3p, hsa-miR-106a-5p, hsa-miR-106b-3p, hsa-miR-106b-5p, hsa-miR-107, hsa-miR-10a-3p, hsa-miR-10a-5p, hsa-miR-10b-3p, hsa-miR-10b-5p, hsa-miR-1178-3p, hsa-miR-1178-5p, hsa-miR-1180-3p, hsa-miR-1181, hsa-miR-1182, hsa-miR-1183, hsa-miR-1184, hsa-miR-1185-1-3p, hsa-miR-1185-2-3p, hsa-miR-1199-5p, hsa-miR-1200, hsa-miR-1202, hsa-miR-1206, hsa-miR-1207-3p, hsa-miR-1207-5p, hsa-miR-1208,
hsa-miR-122-3p, hsa-miR-122-5p, hsa-miR-1224-3p, hsa-miR-1224-5p, hsa-miR-1225-3p, hsa-miR-1226-3p, hsa-miR-1226-5p, hsa-miR-1227-3p, hsa-miR-1227-5p, hsa-miR-1228-3p, hsa-miR-1228-5p, hsa-miR-1229-3p, hsa-miR-122b-5p, hsa-miR-1231, hsa-miR-1233-3p, hsa-miR-1233-5p, hsa-miR-1234-3p, hsa-miR-1236-3p, hsa-miR-1237-3p, hsa-miR-1237-5p, hsa-miR-1238-3p, hsa-miR-124-3p, hsa-miR-124-5p, hsa-miR-1244, hsa-miR-1245b-3p,
hsa-miR-1245b-5p, hsa-miR-1247-3p, hsa-miR-1247-5p, hsa-miR-1248, hsa-miR-1249-3p, hsa-miR-1249-5p, hsa-miR-1250-3p, hsa-miR-1250-5p, hsa-miR-1251-3p, hsa-miR-1252-3p, hsa-miR-1253, hsa-miR-1255a, hsa-miR-1255b-5p, hsa-miR-1256, hsa-miR-1257, hsa-miR-1258, hsa-miR-125a-3p, hsa-miR-125a-5p, hsa-miR-125b-2-3p, hsa-miR-125b-5p, hsa-miR-126-3p, hsa-miR-126-5p, hsa-miR-1260a, hsa-miR-1260b, hsa-miR-1261,
hsa-miR-1262, hsa-miR-1265, hsa-miR-1266-3p, hsa-miR-1266-5p, hsa-miR-1267, hsa-miR-1268a, hsa-miR-1268b, hsa-miR-127-5p, hsa-miR-1270, hsa-miR-1271-5p, hsa-miR-1273c, hsa-miR-1273h-3p, hsa-miR-1273h-5p, hsa-miR-1276, hsa-miR-1277-3p, hsa-miR-1277-5p, hsa-miR-1278, hsa-miR-1279, hsa-miR-128-3p, hsa-miR-1282, hsa-miR-1283, hsa-miR-1284, hsa-miR-1285-3p, hsa-miR-1285-5p, hsa-miR-1286,
hsa-miR-1288-5p, hsa-miR-1289, hsa-miR-129-5p, hsa-miR-1292-3p, hsa-miR-1292-5p, hsa-miR-1293, hsa-miR-1294, hsa-miR-1295b-3p, hsa-miR-1295b-5p, hsa-miR-1296-5p, hsa-miR-1297, hsa-miR-1298-5p, hsa-miR-1299, hsa-miR-1301-3p, hsa-miR-1301-5p, hsa-miR-1303, hsa-miR-1304-3p, hsa-miR-1304-5p, hsa-miR-1305, hsa-miR-1306-5p, hsa-miR-1307-3p, hsa-miR-130a-3p, hsa-miR-130a-5p, hsa-miR-130b-3p, hsa-miR-130b-5p,
hsa-miR-132-3p, hsa-miR-1321, hsa-miR-1323, hsa-miR-1324, hsa-miR-133a-3p, hsa-miR-133a-5p, hsa-miR-133b, hsa-miR-134-3p, hsa-miR-134-5p, hsa-miR-1343-3p, hsa-miR-1343-5p, hsa-miR-135a-5p, hsa-miR-135b-5p, hsa-miR-136-5p, hsa-miR-137-3p, hsa-miR-138-2-3p, hsa-miR-138-5p, hsa-miR-139-5p, hsa-miR-140-3p, hsa-miR-140-5p, hsa-miR-141-3p, hsa-miR-141-5p, hsa-miR-142-3p, hsa-miR-142-5p, hsa-miR-143-3p,
hsa-miR-143-5p, hsa-miR-144-3p, hsa-miR-145-3p, hsa-miR-145-5p, hsa-miR-1468-3p, hsa-miR-1468-5p, hsa-miR-146a-5p, hsa-miR-146b-3p, hsa-miR-146b-5p, hsa-miR-1470, hsa-miR-148a-3p, hsa-miR-148a-5p, hsa-miR-148b-3p, hsa-miR-149-3p, hsa-miR-149-5p, hsa-miR-150-3p, hsa-miR-150-5p, hsa-miR-151a-3p, hsa-miR-152-3p, hsa-miR-153-3p, hsa-miR-153-5p, hsa-miR-1537-3p, hsa-miR-1537-5p, hsa-miR-154-3p, hsa-miR-154-5p,
hsa-miR-155-3p, hsa-miR-155-5p, hsa-miR-15a-3p, hsa-miR-15a-5p, hsa-miR-15b-5p, hsa-miR-16-2-3p, hsa-miR-16-5p, hsa-miR-17-3p, hsa-miR-17-5p, hsa-miR-181a-2-3p, hsa-miR-181a-5p, hsa-miR-181b-2-3p, hsa-miR-181b-3p, hsa-miR-181b-5p, hsa-miR-181c-5p, hsa-miR-181d-5p, hsa-miR-182-3p, hsa-miR-182-5p, hsa-miR-1827, hsa-miR-183-5p, hsa-miR-184, hsa-miR-185-3p, hsa-miR-185-5p, hsa-miR-186-3p, hsa-miR-186-5p,
hsa-miR-187-3p, hsa-miR-187-5p, hsa-miR-188-3p, hsa-miR-188-5p, hsa-miR-18a-3p, hsa-miR-18a-5p, hsa-miR-18b-3p, hsa-miR-18b-5p, hsa-miR-1908-3p, hsa-miR-1908-5p, hsa-miR-1909-3p, hsa-miR-190a-3p, hsa-miR-190a-5p, hsa-miR-190b-5p, hsa-miR-191-5p, hsa-miR-1910-3p, hsa-miR-1912-3p, hsa-miR-1914-3p, hsa-miR-1914-5p, hsa-miR-1915-3p, hsa-miR-1915-5p, hsa-miR-192-5p, hsa-miR-193a-3p, hsa-miR-193a-5p, hsa-miR-193b-3p,
hsa-miR-193b-5p, hsa-miR-194-5p, hsa-miR-195-3p, hsa-miR-195-5p, hsa-miR-196a-3p, hsa-miR-196a-5p, hsa-miR-196b-3p, hsa-miR-196b-5p, hsa-miR-197-3p, hsa-miR-1972, hsa-miR-1976, hsa-miR-198, hsa-miR-199a-3p, hsa-miR-199a-5p, hsa-miR-199b-3p, hsa-miR-19a-3p, hsa-miR-19a-5p, hsa-miR-19b-1-5p, hsa-miR-19b-2-5p, hsa-miR-19b-3p, hsa-miR-200a-3p, hsa-miR-200b-3p, hsa-miR-200c-3p, hsa-miR-200c-5p, hsa-miR-202-3p,
hsa-miR-202-5p, hsa-miR-203a-3p, hsa-miR-203b-3p, hsa-miR-204-5p, hsa-miR-205-3p, hsa-miR-205-5p, hsa-miR-2052, hsa-miR-2054, hsa-miR-206, hsa-miR-208a-3p, hsa-miR-208a-5p, hsa-miR-208b-3p, hsa-miR-208b-5p, hsa-miR-20a-3p, hsa-miR-20a-5p, hsa-miR-20b-3p, hsa-miR-20b-5p, hsa-miR-21-3p, hsa-miR-21-5p, hsa-miR-210-3p, hsa-miR-210-5p, hsa-miR-211-3p, hsa-miR-211-5p, hsa-miR-2110, hsa-miR-2114-3p,
hsa-miR-2114-5p, hsa-miR-2115-5p, hsa-miR-2116-3p, hsa-miR-2116-5p, hsa-miR-2117, hsa-miR-212-3p, hsa-miR-212-5p, hsa-miR-214-3p, hsa-miR-214-5p, hsa-miR-215-3p, hsa-miR-215-5p, hsa-miR-216a-3p, hsa-miR-216a-5p, hsa-miR-216b-3p, hsa-miR-216b-5p, hsa-miR-217-5p, hsa-miR-218-1-3p, hsa-miR-218-2-3p, hsa-miR-218-5p, hsa-miR-219a-1-3p, hsa-miR-219a-2-3p, hsa-miR-219a-5p, hsa-miR-219b-3p, hsa-miR-219b-5p, hsa-miR-22-3p,
hsa-miR-22-5p, hsa-miR-221-3p, hsa-miR-221-5p, hsa-miR-222-3p, hsa-miR-222-5p, hsa-miR-223-3p, hsa-miR-223-5p, hsa-miR-224-5p, hsa-miR-2276-3p, hsa-miR-2276-5p, hsa-miR-2278, hsa-miR-2355-3p, hsa-miR-2355-5p, hsa-miR-2392, hsa-miR-23a-3p, hsa-miR-23a-5p, hsa-miR-23b-3p, hsa-miR-23b-5p, hsa-miR-23c, hsa-miR-24-3p, hsa-miR-2467-3p, hsa-miR-2467-5p, hsa-miR-25-3p, hsa-miR-25-5p, hsa-miR-2681-3p,
hsa-miR-2681-5p, hsa-miR-2682-3p, hsa-miR-2682-5p, hsa-miR-26a-1-3p, hsa-miR-26a-2-3p, hsa-miR-26a-5p, hsa-miR-26b-5p, hsa-miR-27a-3p, hsa-miR-27a-5p, hsa-miR-27b-3p, hsa-miR-28-5p, hsa-miR-2861, hsa-miR-296-3p, hsa-miR-296-5p, hsa-miR-297, hsa-miR-298, hsa-miR-29a-3p, hsa-miR-29a-5p, hsa-miR-29b-1-5p, hsa-miR-29b-2-5p, hsa-miR-29b-3p, hsa-miR-29c-3p, hsa-miR-300, hsa-miR-301a-3p, hsa-miR-301b-3p,
hsa-miR-302a-3p, hsa-miR-302a-5p, hsa-miR-302b-3p, hsa-miR-302b-5p, hsa-miR-302c-3p, hsa-miR-302c-5p, hsa-miR-302d-3p, hsa-miR-302d-5p, hsa-miR-302e, hsa-miR-302f, hsa-miR-3064-3p, hsa-miR-3064-5p, hsa-miR-3065-3p, hsa-miR-3065-5p, hsa-miR-3074-3p, hsa-miR-3074-5p, hsa-miR-30a-3p, hsa-miR-30a-5p, hsa-miR-30b-3p, hsa-miR-30b-5p, hsa-miR-30c-1-3p, hsa-miR-30c-2-3p, hsa-miR-30c-5p, hsa-miR-30d-3p, hsa-miR-30d-5p,
hsa-miR-30e-3p, hsa-miR-30e-5p, hsa-miR-31-5p, hsa-miR-3116, hsa-miR-3117-3p, hsa-miR-3117-5p, hsa-miR-3118, hsa-miR-3119, hsa-miR-3120-5p, hsa-miR-3121-3p, hsa-miR-3122, hsa-miR-3123, hsa-miR-3124-3p, hsa-miR-3125, hsa-miR-3126-5p, hsa-miR-3127-3p, hsa-miR-3127-5p, hsa-miR-3128, hsa-miR-3129-5p, hsa-miR-3130-5p, hsa-miR-3133, hsa-miR-3134, hsa-miR-3135b, hsa-miR-3137, hsa-miR-3138,
hsa-miR-3142, hsa-miR-3143, hsa-miR-3148, hsa-miR-3150a-3p, hsa-miR-3150b-3p, hsa-miR-3152-3p, hsa-miR-3152-5p, hsa-miR-3153, hsa-miR-3154, hsa-miR-3155a, hsa-miR-3155b, hsa-miR-3156-3p, hsa-miR-3156-5p, hsa-miR-3157-3p, hsa-miR-3157-5p, hsa-miR-3158-5p, hsa-miR-3159, hsa-miR-3160-3p, hsa-miR-3161, hsa-miR-3162-3p, hsa-miR-3162-5p, hsa-miR-3163, hsa-miR-3164, hsa-miR-3166, hsa-miR-3167,
hsa-miR-3168, hsa-miR-3169, hsa-miR-3170, hsa-miR-3173-3p, hsa-miR-3174, hsa-miR-3175, hsa-miR-3176, hsa-miR-3177-5p, hsa-miR-3178, hsa-miR-3179, hsa-miR-3180, hsa-miR-3180-3p, hsa-miR-3180-5p, hsa-miR-3182, hsa-miR-3183, hsa-miR-3184-5p, hsa-miR-3187-3p, hsa-miR-3187-5p, hsa-miR-3188, hsa-miR-3190-5p, hsa-miR-3191-3p, hsa-miR-3191-5p, hsa-miR-3192-5p, hsa-miR-3194-3p, hsa-miR-3194-5p,
hsa-miR-3196, hsa-miR-3198, hsa-miR-3199, hsa-miR-32-3p, hsa-miR-32-5p, hsa-miR-3200-3p, hsa-miR-3200-5p, hsa-miR-3202, hsa-miR-320a-3p, hsa-miR-320b, hsa-miR-320e, hsa-miR-323a-3p, hsa-miR-323a-5p, hsa-miR-323b-3p, hsa-miR-323b-5p, hsa-miR-324-3p, hsa-miR-324-5p, hsa-miR-325, hsa-miR-326, hsa-miR-328-3p, hsa-miR-328-5p, hsa-miR-329-3p, hsa-miR-329-5p, hsa-miR-330-3p, hsa-miR-330-5p,
hsa-miR-331-3p, hsa-miR-331-5p, hsa-miR-335-3p, hsa-miR-335-5p, hsa-miR-337-3p, hsa-miR-338-3p, hsa-miR-338-5p, hsa-miR-339-3p, hsa-miR-339-5p, hsa-miR-33a-3p, hsa-miR-33a-5p, hsa-miR-33b-5p, hsa-miR-340-3p, hsa-miR-340-5p, hsa-miR-342-3p, hsa-miR-342-5p, hsa-miR-346, hsa-miR-34a-5p, hsa-miR-34b-3p, hsa-miR-34b-5p, hsa-miR-34c-5p, hsa-miR-3529-5p, hsa-miR-3605-3p, hsa-miR-3605-5p, hsa-miR-3606-3p,
hsa-miR-3609, hsa-miR-361-3p, hsa-miR-361-5p, hsa-miR-3611, hsa-miR-3612, hsa-miR-3613-3p, hsa-miR-3614-3p, hsa-miR-3614-5p, hsa-miR-3615, hsa-miR-3616-3p, hsa-miR-3616-5p, hsa-miR-3617-5p, hsa-miR-3618, hsa-miR-3619-3p, hsa-miR-362-3p, hsa-miR-3620-3p, hsa-miR-3622a-3p, hsa-miR-3622b-3p, hsa-miR-3622b-5p, hsa-miR-363-3p, hsa-miR-363-5p, hsa-miR-3646, hsa-miR-3649, hsa-miR-3650, hsa-miR-3652,
hsa-miR-3655, hsa-miR-3658, hsa-miR-365a-3p, hsa-miR-365a-5p, hsa-miR-365b-3p, hsa-miR-365b-5p, hsa-miR-3660, hsa-miR-3662, hsa-miR-3663-3p, hsa-miR-3663-5p, hsa-miR-3664-3p, hsa-miR-3664-5p, hsa-miR-3665, hsa-miR-3666, hsa-miR-3667-3p, hsa-miR-3667-5p, hsa-miR-367-3p, hsa-miR-367-5p, hsa-miR-3671, hsa-miR-3672, hsa-miR-3674, hsa-miR-3675-3p, hsa-miR-3677-5p, hsa-miR-3678-3p, hsa-miR-3678-5p,
hsa-miR-3679-3p, hsa-miR-3680-3p, hsa-miR-3681-3p, hsa-miR-3683, hsa-miR-3685, hsa-miR-3686, hsa-miR-3689a-3p, hsa-miR-3689b-3p, hsa-miR-3689c, hsa-miR-3689d, hsa-miR-369-3p, hsa-miR-3690, hsa-miR-3691-3p, hsa-miR-3691-5p, hsa-miR-3692-3p, hsa-miR-370-3p, hsa-miR-3714, hsa-miR-371a-5p, hsa-miR-371b-3p, hsa-miR-371b-5p, hsa-miR-372-3p, hsa-miR-372-5p, hsa-miR-373-3p, hsa-miR-373-5p, hsa-miR-374a-3p,
hsa-miR-374a-5p, hsa-miR-374b-3p, hsa-miR-374b-5p, hsa-miR-374c-5p, hsa-miR-375-3p, hsa-miR-376a-3p, hsa-miR-377-5p, hsa-miR-378a-3p, hsa-miR-378a-5p, hsa-miR-378c, hsa-miR-378g, hsa-miR-379-3p, hsa-miR-379-5p, hsa-miR-380-3p, hsa-miR-381-3p, hsa-miR-381-5p, hsa-miR-382-3p, hsa-miR-382-5p, hsa-miR-383-3p, hsa-miR-383-5p, hsa-miR-384, hsa-miR-3908, hsa-miR-3910, hsa-miR-3912-3p, hsa-miR-3913-5p,
hsa-miR-3914, hsa-miR-3915, hsa-miR-3916, hsa-miR-3919, hsa-miR-3922-3p, hsa-miR-3924, hsa-miR-3925-3p, hsa-miR-3926, hsa-miR-3927-3p, hsa-miR-3927-5p, hsa-miR-3928-3p, hsa-miR-3928-5p, hsa-miR-3929, hsa-miR-3934-5p, hsa-miR-3936, hsa-miR-3940-3p, hsa-miR-3941, hsa-miR-3942-5p, hsa-miR-3943, hsa-miR-3945, hsa-miR-3960, hsa-miR-3972, hsa-miR-3973, hsa-miR-3976, hsa-miR-409-3p,
hsa-miR-409-5p, hsa-miR-410-3p, hsa-miR-410-5p, hsa-miR-411-3p, hsa-miR-411-5p, hsa-miR-412-3p, hsa-miR-421, hsa-miR-422a, hsa-miR-423-3p, hsa-miR-423-5p, hsa-miR-424-5p, hsa-miR-425-3p, hsa-miR-425-5p, hsa-miR-4252, hsa-miR-4253, hsa-miR-4254, hsa-miR-4257, hsa-miR-4260, hsa-miR-4261, hsa-miR-4262, hsa-miR-4264, hsa-miR-4266, hsa-miR-4268, hsa-miR-4270, hsa-miR-4271,
hsa-miR-4272, hsa-miR-4274, hsa-miR-4275, hsa-miR-4277, hsa-miR-4279, hsa-miR-4280, hsa-miR-4282, hsa-miR-4284, hsa-miR-4285, hsa-miR-4286, hsa-miR-4287, hsa-miR-4288, hsa-miR-429, hsa-miR-4290, hsa-miR-4291, hsa-miR-4292, hsa-miR-4293, hsa-miR-4294, hsa-miR-4295, hsa-miR-4297, hsa-miR-4300, hsa-miR-4301, hsa-miR-4305, hsa-miR-4306, hsa-miR-4308,
hsa-miR-4309, hsa-miR-431-5p, hsa-miR-4310, hsa-miR-4311, hsa-miR-4312, hsa-miR-4316, hsa-miR-4317, hsa-miR-4318, hsa-miR-432-5p, hsa-miR-4320, hsa-miR-4324, hsa-miR-4325, hsa-miR-4327, hsa-miR-4328, hsa-miR-4329, hsa-miR-433-3p, hsa-miR-4330, hsa-miR-4418, hsa-miR-4420, hsa-miR-4421, hsa-miR-4423-5p, hsa-miR-4424, hsa-miR-4426, hsa-miR-4428, hsa-miR-4430,
hsa-miR-4432, hsa-miR-4433a-3p, hsa-miR-4433a-5p, hsa-miR-4433b-5p, hsa-miR-4434, hsa-miR-4435, hsa-miR-4436a, hsa-miR-4436b-3p, hsa-miR-4436b-5p, hsa-miR-4437, hsa-miR-4438, hsa-miR-4441, hsa-miR-4443, hsa-miR-4444, hsa-miR-4448, hsa-miR-4451, hsa-miR-4452, hsa-miR-4453, hsa-miR-4454, hsa-miR-4455, hsa-miR-4457, hsa-miR-4458, hsa-miR-4464, hsa-miR-4465, hsa-miR-4466,
hsa-miR-4468, hsa-miR-4469, hsa-miR-4471, hsa-miR-4473, hsa-miR-4474-5p, hsa-miR-4476, hsa-miR-4477a, hsa-miR-4477b, hsa-miR-4478, hsa-miR-4479, hsa-miR-448, hsa-miR-4480, hsa-miR-4482-3p, hsa-miR-4482-5p, hsa-miR-4483, hsa-miR-4484, hsa-miR-4485-5p, hsa-miR-4486, hsa-miR-4487, hsa-miR-4488, hsa-miR-4490, hsa-miR-4493, hsa-miR-4494, hsa-miR-449a, hsa-miR-449b-3p,
hsa-miR-449c-5p, hsa-miR-4500, hsa-miR-4501, hsa-miR-4504, hsa-miR-4505, hsa-miR-4506, hsa-miR-450a-1-3p, hsa-miR-450a-2-3p, hsa-miR-450a-5p, hsa-miR-450b-5p, hsa-miR-4510, hsa-miR-4514, hsa-miR-4516, hsa-miR-4518, hsa-miR-4519, hsa-miR-451a, hsa-miR-451b, hsa-miR-452-5p, hsa-miR-4520-2-3p, hsa-miR-4520-3p, hsa-miR-4522, hsa-miR-4524a-3p, hsa-miR-4524a-5p, hsa-miR-4524b-3p, hsa-miR-4524b-5p,
hsa-miR-4525, hsa-miR-4526, hsa-miR-4528, hsa-miR-4529-5p, hsa-miR-4530, hsa-miR-4531, hsa-miR-4533, hsa-miR-4534, hsa-miR-4537, hsa-miR-4538, hsa-miR-4539, hsa-miR-454-3p, hsa-miR-454-5p, hsa-miR-455-3p, hsa-miR-455-5p, hsa-miR-4632-5p, hsa-miR-4635, hsa-miR-4638-5p, hsa-miR-4639-3p, hsa-miR-4640-3p, hsa-miR-4640-5p, hsa-miR-4642, hsa-miR-4643, hsa-miR-4644, hsa-miR-4645-3p,
hsa-miR-4645-5p, hsa-miR-4646-3p, hsa-miR-4647, hsa-miR-4648, hsa-miR-4649-3p, hsa-miR-4649-5p, hsa-miR-4650-3p, hsa-miR-4650-5p, hsa-miR-4651, hsa-miR-4652-3p, hsa-miR-4653-3p, hsa-miR-4654, hsa-miR-4659a-3p, hsa-miR-4659a-5p, hsa-miR-4659b-3p, hsa-miR-4659b-5p, hsa-miR-466, hsa-miR-4661-3p, hsa-miR-4661-5p, hsa-miR-4662a-5p, hsa-miR-4662b, hsa-miR-4664-5p, hsa-miR-4666a-3p, hsa-miR-4666a-5p, hsa-miR-4667-3p,
hsa-miR-4668-3p, hsa-miR-4668-5p, hsa-miR-4670-3p, hsa-miR-4673, hsa-miR-4674, hsa-miR-4675, hsa-miR-4676-3p, hsa-miR-4676-5p, hsa-miR-4677-3p, hsa-miR-4677-5p, hsa-miR-4678, hsa-miR-4679, hsa-miR-4680-3p, hsa-miR-4680-5p, hsa-miR-4682, hsa-miR-4683, hsa-miR-4684-5p, hsa-miR-4685-3p, hsa-miR-4685-5p, hsa-miR-4687-3p, hsa-miR-4689, hsa-miR-4690-3p, hsa-miR-4691-3p, hsa-miR-4691-5p, hsa-miR-4692,
hsa-miR-4693-3p, hsa-miR-4693-5p, hsa-miR-4694-3p, hsa-miR-4694-5p, hsa-miR-4695-3p, hsa-miR-4695-5p, hsa-miR-4696, hsa-miR-4697-5p, hsa-miR-4698, hsa-miR-4701-3p, hsa-miR-4701-5p, hsa-miR-4703-3p, hsa-miR-4703-5p, hsa-miR-4704-3p, hsa-miR-4705, hsa-miR-4707-3p, hsa-miR-4708-3p, hsa-miR-4708-5p, hsa-miR-4709-3p, hsa-miR-4710, hsa-miR-4711-3p, hsa-miR-4711-5p, hsa-miR-4712-3p, hsa-miR-4714-3p, hsa-miR-4715-3p
